Organism: Homo sapiens
Source: Harmonizome dataset NURSA Protein Complexes
Set type: protein complex
Association: protein-protein complex associations by identification of protein in complex recovered using IP-MS
Measurement: protein complex by immuno-precipitation followed by mass spectrometry

Genes (63):
ACTB, ADAMTS13, ARHGEF1, ARHGEF7, C4A, CLCF1, CLIP1, COQ6, CSE1L, DCD, DDB1, DDX5, DIRAS2, DOCK3, EEF1A1, EXOSC10, EXOSC3, EXOSC4, FHL3, H2BC13, H4C1, HNRNPU, HSP90AB1, HSPA1A, HSPA1L,
HSPA5, HSPA8, HSPB1, KCNRG, LMNA, MKI67, MYL6, NEK10, NUCLEOLIN, NUMA1, PCBP1, PCMT1, PDZD2, PIK3CA, PRKDC, RARS1, RFC2, RPL11, RPL13, RPL7, RPLP2, RUVBL2, SCRIB, SHROOM3, SIGLEC15,
SIRT6, SSUH2, STOML3, TOP2A, TOP2B, TUBA1C, TUBB, TUBB4B, UBC, UBQLN1, XPO1, XRCC5, XRCC6

Gene list: BL8882 (SIRT6)
